inflammatory bowel disease 30
Homo sapiens, Alliance of Genome Resources disease annotations

An inflammatory bowel disease characterized by abdominal pain and watery or bloody diarrhea, with changes in the intestinal tract consistent with Crohn disease that has material basis in heterozygous mutation in the CARD8 gene on chromosome 19q13.33.

Identifier: DOID:0112154
Synonyms: CARD8-RELATED CONDITION; IBD30; inflammatory bowel disease (Crohn disease) 30
Parent terms: is a inflammatory bowel disease; is a autosomal dominant disease
Evidence codes: IAGP association of genotype and phenotype

Associated genes (1):
- CARD8 (caspase recruitment domain family member 8): implicated, IAGP
